Factor: GTF2E2 (general transcription factor IIE subunit 2)
Species: Homo sapiens
Database: ChIP-Atlas target genes
Method: ChIP-seq peaks within 1 kb of the transcription start site, averaged over public experiments; at most 1,000 genes are listed

Genes ranked by mean peak score (1000):
WDR74, SIRT4, TTI2, POLDIP3, DNAJB4, C12orf57, MTRNR2L8, H4C3, ADARB1, MTRNR2L2, NUP214, SAR1B, BMS1, H1-2, ZNF595, MRPL39, H2AX, RGPD2, RGPD1, PPIL2, H1-4, LZTR1, MCL1, THAP7, TOR1AIP1,
UBE2S, TUBB4B, GTF3C5, MRPS18B, TOP3B, COMT, ANP32E, IER5, H2BC8, H2AC8, AMD1, RBM34, EIF2D, H2BC21, H2AC21, H2AC20, EIF4A2, NR1H3, CHEK1, ACP2, HERPUD1, TMEM242, H2BC12, H2AC12, SRSF6,
PBLD, HNRNPH3, COPS4, FUS, H4C15, H4C14, MRPL40, HIRA, BCLAF1, MKNK2, TXNIP, RPS8, DGCR8, ZSCAN31, ZNF770, H2BC11, H2AC11, BTG1, RPL3, H2BC17, H2AC17, H3C4, H2BC7, H2AC7, SRSF3,
RPLP1, SRSF2, MFSD11, RCC1, EIF3G, H2BC4, H2AC6, OAZ1, ZBTB4, PSMD5, POLR2A, ZBTB37, C22orf39, MBTPS2, H4C8, H4C11, PPP1R8, CSNK1A1, UBE2L3, PRDX1, ZBTB45, GTF3C6, MRPL58, MNAT1, PNRC2,
ACBD6, H4C12, RPS11, LRP6, H3C2, PLEKHM3, RPS6, MRPS7, GGA3, ATF3, RPL13, CSKMT, C11orf98, MED15, GADD45B, RPS12, RPL37, RPS27, TMEM69, SRSF7, USF1, SKP1, TSPAN10, NPLOC4, ZNF621,
RPLP0, RPRD2, TUBA1C, MTRNR2L9, SAV1, PABPC1, CAP1, ZNF143, SFPQ, GTF3C3, HSP90AB1, SF3B3, COG4, TOB1, RPS3A, TRMT2A, RANBP1, MTRFR, GLUL, CIZ1, NXF1, KLF6, MITD1, ZNF574, RPS28,
NFYC, NDUFA7, H4C5, BCL2L13, GDF15, DDX6, MCU, RBM28, H4C2, DDX50, BRK1, H3C15, H3C14, ANKRD40, NDUFAF1, RPS3, NRDC, MTF2, H2BC26, H2AC25, PRMT2IP, TATDN3, NSL1, POLR2J3, RTL10,
GNB1L, SEC24C, MRPL1, BRD2, SEPTIN7, RPL31, RPL23, H2AC19, H2AC18, REXO5, ERI2, NUP205, ATP5MF-PTCD1, ATP5MF, UBIAD1, PABPC4, AGK, RNF220, RPL10A, AP3S2, ALDH16A1, SNRPB, VPS52, RPS18, RPL41,
RPL10, ATXN7L2, ZNFX1, SLC3A2, ZNF74, WDR1, BZW2, ANKMY2, MYO9B, HAUS8, SUGCT, SLC25A16, MPLKIP, ARRDC3, RPL13A, DYNC2I2, ZC3HC1, GTF2IRD2, TANK, ING3, NFKBIZ, KAT6A, SNRPC, DDIT3, NDUFS2,
MAPK1, DNAJB1, ZCWPW1, ST7L, MEPCE, CAPZA1, NOP16, HIGD2A, SUPT7L, SLC4A1AP, SDE2, TNPO3, RPL15, NKIRAS1, VPS25, SNRPE, PTGES3, DDX1, DDX39B, NMNAT1, MYH7B, LZIC, GSS, PARP2, RPL36,
CHCHD5, TSLIG1, SMIM30, RBBP4, AURKAIP1, TSEN15, CDKAL1, TMEM259, HEXIM1, SSBP2, PPM1G, BBS1, EGR1, TMEM209, RRP15, ORC5, EIF1AD, BANF1, RPL5, MAF1, DPY19L4, LUC7L3, TMBIM6, FASTKD4, TRAF7,
RPL12, PPP6R1, LRSAM1, MPDU1, LOC100996842, HSPA1B, RAF1, WARS2, KNTC1, ACTB, RPS20, ZNF391, ENGASE, TRIP4, S100A13, RBBP5, UBE3B, C19orf48P, STXBP3, XRCC2, H2BC13, H2AC13, CCNL1, SUB1, SSBP1,
USP36, KLHL20, TAF12, SEC22B, PCIF1, CBLL1, USE1, ZYX, SNRNP70, FAM131B, CIRBP, DUS3L, CSNK1G3, DUSP1, FAM53C, CDC25C, MRPL20, MAN2C1, RPL14, TUBA1B, IFT56, SGK1, UBXN8, RPL11, H3-3B,
MED23, SLX9, GPATCH3, PDLIM7, MTHFD2, MAT2A, DHX9, SNAP29, PI4KA, PRAME, NGRN, RPS2, ZER1, NUP54, INTS5, NUF2, CCDC174, ZNF497, JUN, IBA57, SLC39A7, RXRB, IER3, NOL7, UBE3C,
MRPL45, KIF2C, KDM1A, CHTOP, THOC1, LSM8, STX18, STYXL1, SRP72, RPL32, NDUFAB1, EIF4G2, TSNAXIP1, RANBP10, UFD1, SOCS1, CDC45, CCDC80, NFATC2IP, HNRNPU, PPIA, TOR1A, RFXANK, RAD54L2, CRKL,
BORCS8, NUP62, IL4I1, ATF5, TRA2B, MDM4, DRG2, ZNF629, NOL11, LUC7L2, TRDMT1, ADPRS, MKRN3, DNTTIP2, TSC1, GFI1B, ASCC1, ANAPC16, USP48, RPL27A, FTL, SLC30A6, HSPA1L, HSPA1A, COPS6,
BAG6, ZNF106, RPS7, PMF1-BGLAP, PMF1, NELFA, POLR2J, CYTH2, KANSL2, THUMPD3, RBM12, CPNE1, STIL, USP28, MRPS15, LSM10, JUNB, EEF1A1, SETD5, TMEM267, RPS26, HSPB1, CSDE1, ZDHHC7, UTP11,
RINT1, HMGCL, CYCS, MRPL21, IGHMBP2, DDIT4, RPSA, POLR3D, GEMIN7, CYREN, ZNF487, NCOA7, DNAJB12, ZNF791, ZNF490, ZCCHC10, TUFT1, TOE1, MUTYH, MEIG1, VARS1, RPS5, RPL38, MRPL15, UQCC6,
GTF2B, RPL35, ARPC5L, RPL18A, NDUFS4, AGPAT4, OPLAH, STK40, DNAJA1, APTX, ASL, AASDH, ZNF736, ZNF280A, RBM27, MED28, CDK4, MAML1, AUNIP, SDF2L1, POLR1H, BRF2, UQCC1, GPBP1L1, XTBD1,
TTC4, MMADHC, LSM2, CTNNB1, ACYP2, ZNF397, TANGO2, ANAPC5, UFC1, THADA, H2BC5, ZC3H6, DYNLT4, TARDBP, RPS10-NUDT3, RPS10, BTBD19, NSUN4, DGCR2, INTS15, ATP13A1, SRSF1, NME1-NME2, NME1, HNRNPA3,
ABHD16A, TIGD5, ITGB3BP, EFCAB7, EEF1D, CLNS1A, SFT2D3, RABGEF1, MED18, HNRNPH1, SESN2, HSPA9, DPP3, TAF7, RPS19, POR, TRAPPC6B, SNRNP35, RBM14-RBM4, RBM14, DCP1A, TMEM87A, LRCH3, GANC, TXLNA,
PHF19, NCSTN, GP1BB, COPA, NIP7, COG8, RBM15, KCTD5, BSG, MRPL27, EXOSC10, EME1, AARS2, ZSCAN12, SRSF5, RITA1, INTS6, DLX1, DDX54, NUFIP2, COA7, DRC8, DSTYK, COX20, REXO1,
DDX5, SMCHD1, RNPS1, NACA, SMC1A, SF3A3, RIBC1, KRR1, HMGN2, TMEM222, ZMPSTE24, NSFL1C, MRPL48, ZWILCH, WTAP, SOD2, RPL4, PPIH, MRPS14, FOXJ3, RIMOC1, ZNF93, KHDC4, COX8A, WDR77,
RPS15A, POU2F3, MKRN2, ATP5PB, SMG5, ERCC6L2, CENPH, BPGM, SOCS3, NASP, EIF4A3, ARL1, AKR1A1, RPL34, PPP2R1B, MORC3, CSRNP2, ARPC3, LRFN4, COPS5, NDUFS3, KBTBD4, CARD8, TPI1, TAF13,
TJAP1, PPP2R1A, DGAT1, RPL7A, MED22, INO80C, UQCC2, GATAD1, ZSCAN9, BEX4, TOMM7, TEFM, MTIF2, IQCH, DHX8, AAGAB, ZNF425, ZNF398, S100A1, ZNF408, SPPL2B, LSM7, HNRNPA1, DDX21, CBX5,
ARHGAP1, RPS24, AKIRIN2, PRPF38B, RAD23A, CCNC, TRIM28, TRA2A, SELENOF, ID1, HS2ST1, ASH2L, THRB, RAB5A, EFHB, RPUSD3, RPS23, ILF2, CBFB, ATP6AP1L, TAF6, PLK3, CPPED1, CNPY4, CLASRP,
TRUB2, MATR3, GTF2IRD2B, EMC4, COQ4, C1orf74, ZNF576, RPL7, RFWD3, RDH10, PSMC3, P2RX6, IRGQ, EIF4A1, ICE2, GORASP2, ABCF1, TRMT11, SDSL, PRKAG1, HEXIM2, ESYT2, COA6, SLC29A2, RERE,
NUP133, LUZP1, KMT2E, ZNF274, TTC32, SUPT3H, INKA2, ERN1, DDX20, C5orf24, STAM2, MYSM1, MST1, FMC1-LUC7L2, FMC1, TIMM17A, TADA3, PPDPF, METTL2B, KDM5C, H1-3, BAIAP2, ARPC4-TTLL3, ARPC4, POLA2,
EEF1AKMT4-ECE2, EEF1AKMT4, ALG3, TMA16, RCC1L, MRPS10, KLHDC4, ZFAND3, KAT5, H2BC15, H2AC15, GTF2H2C_2, SOD1, SLC24A1, RPL8, RPA2, RACK1, INTS14, VPS26A, UBE2D3, TFRC, NSUN5, SUMO3, SIL1, WDR48,
SNU13, SCN11A, NEU1, CRCP, SRSF4, DOHH, USP42, MCM7, FAM32A, AP4M1, SYP, MTERF1, ZNF335, TUT1, TIMM44, RPL22L1, PRMT2, DCAF8, YWHAE, VPS13B, UBB, PAK1IP1, NDUFV3, MOCS3, MICU2,
LSM14A, DPM1, C6orf52, BEST1, USP8, SGF29, RPL6, MRPS16, GABPB2, FAM133B, EEF2, ATP5PO, ZC3H11A, XRN1, RPL9, MYLIP, LIAS, WDR4, RPS27L, MIA3, GTF2H2C, WASF2, VPS72, VPS33A, TCF3,
ST3GAL3, SPRYD4, SIRT1, SCAND1, PSMD8, PFDN2, NIT1, ATF6, UNC50, MINDY2, HAX1, DHPS, COA5, ZNF181, RPL24, NOL8, HUS1, CENPP, CCDC124, YJU2, RPL35A, PDAP1, MKRN1, DRC9, BUD31,
TSSK6, RFPL4B, NUDT1, NDUFA13, MRM2, IER5L, HSPA5, ARIH1, ZSCAN30, PSMF1, NUP107, ARMC1, TRIP11, RPS14, PSMD12, DIP2A, TAF5, NDUFS7, CRADD, ATAD2, TMCO1, PAIP1, LANCL2, ZSCAN22, ZNF708,
HNRNPR, ZRANB2, ZCCHC4, YPEL1, SPC24, H2AZ2, EIF3E, EIF3A, CCAR1, TNFSF9, SDF4, RFX3, NTMT1, C5orf34, B3GALT6, TMEM168, TAF11, SRRM2, IWS1, GABPB1, ANKS1A, PLOD1, AP3S1, PRRC2A, HEMK2,
H4C4, GLYCTK, UGGT1, TRIM27, SQSTM1, POLR2M, MED7, HAUS4, WDR24, RPL29, GLCCI1, EIF2B3, STRIP1, GCN1, AFTPH, ZBTB40, WDR36, PCLAF, NRF1, MTCH1, C11orf65, ZNF619, SSU72, NPM1, KEAP1,
BBLN, TRPC4AP, UBE2J1, TBC1D17, TAS1R1, RPL37A, NOL9, CTNNBIP1, AKT1S1, AFG1L, TMEM41A, TAF1D, SPAG9, RSRP1, GOLGA3, BKGD, SLTM, SLC5A6, COX5B, CCDC90B, ATRAID, TUBGCP3, SPDYC, SLC7A11, RANBP2,
MTMR4, ANKRD17, RIF1, PUM1, NMT1, IFRD1, DCAKD, AQR, USP54, TMEM68, TGS1, POGLUT3, RPL23A, RHOT2, GPN1, DARS2, CENPL, CCDC121, ZCWPW2, UBN2, UBA52, TTI1, STT3B, RSL1D1, RPRD1B,
PPP1CC, GPANK1, EPC1, CSNK2B, AZI2, SCAND3, SRP19, MANBAL, HNRNPAB, HBS1L, GTF2E2, FNBP4, EIF1B, ZNF670, ZNF524, TAF15, RAVER1, PSMA1, POLR3B, POLE4, OGT, MAK16, LAMTOR5, FSCN1, FIZ1,
TSSC4, NUDCD3, ZFPL1, PAXBP1, LDLR, CDCA5, C2orf42, TTC17, THEM4, RPL26L1, RBMX, NMI, FAM3C, FAM149B1, ECD, BCAS2, ADK, RPL36A-HNRNPH2, RPL36A, DDX59, DCAF10, BTK, BRIX1, MCRS1, REXO4,
ZNF627, SLC38A2, SFSWAP, RICTOR, HNRNPM, EZH2, CETN3, CCT5, ATPSCKMT, PXT1, PPP2R5C, KCTD20, KAT7, CEP350, ATP5MC3, TMEM18, RGL2, LYPLAL1, INO80, PAN2, NCOA5, LRRC37A3, FAM227B, DTWD1, UBC
